Rhodococcus erythropolis XP: curated Gene Ontology annotations
Source: UniProt-GOA
Evidence codes: ISS sequence or structural similarity

cytoplasm (cellular component, GO:0005737)
- dszB (2'-hydroxybiphenyl-2-sulfinate desulfinase): located in, ISS

2'-hydroxybiphenyl-2-sulfinate desulfinase activity (molecular function, GO:0018740)
- dszB: enables, ISS

FMN reductase (NADH) activity (molecular function, GO:0052874)
- dszD (NADH:FMN oxidoreductase): enables, ISS

dibenzothiophene sulfone monooxygenase (NADH) activity (molecular function, GO:0018679)
- dszA (Dibenzothiophene-sulfone monooxygenase): enables, ISS
